# intellectual developmental disorder with language impairment and early-onset DOPA-responsive dystonia-parkinsonism

Organism: Homo sapiens
Source: GenCC gene-disease validity submissions

Genes (1):
- NR4A2 (nuclear receptor subfamily 4 group A member 2): strong (autosomal dominant, Labcorp Genetics (formerly Invitae)) PMID:22495309 PMID:25363768; strong (autosomal dominant, PanelApp Australia) PMID:9092472 PMID:12756136

Identifier: MONDO:0859257
